Organism: Homo sapiens
Source: Gene Ontology annotations
Aspect: molecular function
Evidence codes: IBA biological aspect of ancestor; IEA electronic annotation

Genes annotated directly (3):
- KCTD8 (potassium channel tetramerization domain containing 8): enables, IBA
- KCTD16 (potassium channel tetramerization domain containing 16): enables, IBA
- KCTD12 (potassium channel tetramerization domain containing 12): enables, IBA

Genes annotated directly: enables, IEA (4):
- ADRB1 (adrenoceptor beta 1)
- GABBR1 (gamma-aminobutyric acid type B receptor subunit 1)
- GABRB1 (gamma-aminobutyric acid type A receptor subunit beta1)
- GRM1 (glutamate metabotropic receptor 1)

Further genes annotated to more specific terms (6):
CHRM1, CHRM2, CHRM3, CHRM4, CHRM5, GPR158

GO term: G protein-coupled neurotransmitter receptor activity
Combining with a neurotransmitter and transmitting the signal across the membrane by activating an associated G-protein; promotes the exchange of GDP for GTP on the alpha subunit of a heterotrimeric G-protein complex.
Identifier: GO:0099528
Synonyms: G-protein coupled neurotransmitter receptor activity
Parent terms: is a G protein-coupled receptor activity; is a neurotransmitter receptor activity
Child terms with annotated genes: G protein-coupled acetylcholine receptor activity (5); G protein-coupled glycine receptor activity (1)
